rRNA metabolic process
Schizosaccharomyces pombe, Gene Ontology annotations

The chemical reactions and pathways involving rRNA, ribosomal RNA, a structural constituent of ribosomes.

Identifier: GO:0016072
Synonyms: rRNA metabolism
Parent terms: is a RNA metabolic process
Child terms with annotated genes: rRNA processing (207); rRNA transcription (21); rRNA catabolic process (18)
Aspect: biological process
Evidence codes: IEA electronic annotation; IMP mutant phenotype; ISO sequence orthology

Genes annotated directly (3):
- gar2 (nucleolin): involved in, IMP PMID:9693363
- nat10 (rRNA/tRNA cytidine N-acetyltransferase): involved in, IEA
- SPOM_SPBC8D2.16C (uncharacterized protein): involved in, ISO

Further genes annotated to more specific terms (233):
air1 bcd1 bfr2 bms1 bmt2 bmt5 brx1 bud22 bud23 cbf5 cdc10 cdh1 cgr1 crb3 crt10 csl4 cti1 dbp10 dbp2 dbp3 dbp6 dbp7 dbp8 dbp9 ddx27
dhp1 dhx37 din1 dip2 dis3 ebp2 efg1 enp1 enp2 erb1 eri1 esf1 esf2 exo2 faf1 fal1 fcf2 fib1 fyv7 gar1 grc3 grn1 has1 hca4 hit1
hrb1 imp3 imp4 ipi1 ker1 kri1 las1 lcp5 lsm6 mak16 mis3 mms1 mpp10 mpp6 mra1 mrd1 mrh5 mrm1 mrm2 mrm202 mrt4 mtl1 mtr3 mtr4 naf1
nan1 nhp2 nob1 noc3 noc4 nop10 nop12 nop14 nop2 nop4 nop52 nop56 nop58 nop9 nsa2 nuc1 pac1 pno1 pol5 pop100 pop23 pop4 pop5 pop6 pop7
pop8 ppp1 prp43 ptr1 pud1 pus7 pus9 pwp1 pwp2 rcl1 rcm1 rex1 rex2 rex3 rex4 rio1 rio2 rix1 rlp7 rmp1 rnp24 rok1 rpa12 rpa2 rpa43
rpb10 rpb5 rpb6 rpb8 rpc10 rpc19 rpc40 rpf1 rpf2 rpl3001 rpl3002 rpl35 rpl3702 rpl3703 rpl701 rpl8 rpp1 rpp21 rpp40 rps13 rps1601 rps1602 rps1901 rps1902 rps21
rps2401 rps2402 rps27 rps2801 rps2802 rps7 rrn11 rrn5 rrn6 rrn7 rrp12 rrp15 rrp16 rrp17 rrp3 rrp36 rrp4 rrp40 rrp41 rrp42 rrp43 rrp45 rrp46 rrp5 rrp6
rrp7 rrp8 rrp9 rrs1 sfc1 sfc3 sfc6 shq1 skb15 slx9 snu13 snu66 sof1 spb1 spb4 SPOM_SPAC1B9.03C SPOM_SPAC630.06C SPOM_SPAC8F11.04 SPOM_SPBC1105.01 SPOM_SPBC215.06C SPOM_SPBC4.02C SPOM_SPBC9B6.11C SPOM_SPCC1020.07 spp27 sqs1
tif310 tif6 trm112 trm401 trm402 tsr1 tsr2 tsr3 tsr401 tsr402 urb1 utp10 utp11 utp13 utp14 utp15 utp16 utp18 utp20 utp21 utp22 utp23 utp24 utp25 utp3
utp4 utp5 utp502 utp6 utp7 utp8 wdr74 ytm1
